Organism: Gallus gallus
Source: miEAA, miRBase Seed family mature

microRNAs (1):
- gga-miR-125b-3p

microRNA set: CAAGUCA
